# positive regulation of cyclase activity

Organism: Homo sapiens
Source: Harmonizome dataset GO Biological Process Annotations 2015
Set type: biological process

Any process that activates or increases the activity of a cyclase. (Gene Ontology, GO_0031281)

Genes (68):
ACR, ADCYAP1, ADCYAP1R1, ADORA2A, ADORA2B, ADORA3, ADRB1, ADRB2, ADRB3, AVPR2, CALCA, CALCR, CAP1, CAP2, CHRM1, CHRM2, CHRM3, CHRM4, CHRM5, CRHR1, DRD1, DRD3, DRD4, DRD5, EDNRA,
FSHR, GHRHR, GIPR, GLP1R, GNAL, GPER1, GPR161, GPR21, GPR52, GUCA1A, GUCA1B, GUCA1C, GUCA2A, GUCA2B, HRH1, HRH2, HRH3, HRH4, HTR4, LHCGR, MAPK14, MAPK3, MAPK8, NF1, NOS1,
NOS2, NOS3, NTRK1, NTRK2, P2RY11, PRKCA, RAF1, RCVRN, RUNDC3A, TAAR1, TAAR2, TAAR5, TAAR6, TAAR8, TIMP2, TSHR, VIP, VIPR2

Link: http://amigo.geneontology.org/amigo/term/GO:0031281
